Organism: Rattus norvegicus
Source: Rat Genome Database, Mammalian Phenotype annotations

Genes whose perturbation gives this phenotype (1):
- Gla (galactosidase, alpha): PMID:34320241

Further genes annotated to more specific terms (2):
- Cd59b (CD59b molecule)
- Ugt1a1 (UDP glucuronosyltransferase family 1 member A1)

Phenotype: abnormal reticulocyte cell number
altered number of immature (nucleated) erythrocytes
Identifier: MP:0011913
Parent terms: is a abnormal reticulocyte morphology; is a abnormal myeloid cell number
Child terms with annotated genes: reticulocytosis (2)
